Organism: Homo sapiens
Source: GenCC gene-disease validity submissions

Genes (1):
- TUBB4A (tubulin beta 4A class IVa): strong (autosomal dominant, Genomics England PanelApp); strong (autosomal dominant, Labcorp Genetics (formerly Invitae)) PMID:23424103 PMID:23595291; supportive (autosomal dominant, Orphanet); strong (autosomal dominant, PanelApp Australia) PMID:23424103 PMID:23582646

Disease: torsion dystonia 4
Identifier: MONDO:0007493
